# rosmarinic acid

Organism: Homo sapiens
Source: DSigDB
Evidence: ChEMBL activity

Targets (8):
- APEX1 (apurinic/apyrimidinic endodeoxyribonuclease 1): Potency 631.0 nM
- BAZ2B (bromodomain adjacent to zinc finger domain 2B): Potency 3548.1 nM
- BLM (BLM RecQ like helicase): Potency 22387.2 nM
- MAPT (microtubule associated protein tau): Potency 12589.3 nM; Potency 14125.4 nM
- MCL1 (MCL1 apoptosis regulator, BCL2 family member): IC50 2025.72 nM
- POLB (DNA polymerase beta): Potency 223.9 nM
- RECQL (RecQ like helicase): Potency 3548.1 nM
- THRB (thyroid hormone receptor beta): Potency 25118.9 nM
